Relations of Homo sapiens STAT1 in curated interaction databases, through Pathway Commons

STAT1 interacts with AARS1 (BioGRID) [PMID 26344197]; ACTC1 (BioGRID) [PMID 30890647]; ACTG1 (IntAct) [PMID 26966684]; ACTN4 (IntAct/BioGRID) [PMID 20936779]; ACTR3 (IntAct/BioGRID) [PMID 35140242]; ACVR1 (BIND) [PMID 15761153]; ADRA1B (HPRD) [PMID 10652206]; AGAP3 (BioGRID) [PMID 32123171]; AHSA1 (BioGRID) [PMID 26344197]; AIRN (BioGRID) [PMID 33759138]; AKT1 (HPRD) [PMID 15284024, 17660512]; AP1S1 (BioGRID) [PMID 35831314]; APEH (BioGRID) [PMID 22863883]; AQP3 (BioGRID) [PMID 33961781]; ARHGAP24 (BioGRID) [PMID 36168627]; ARPC4 (IntAct/BioGRID) [PMID 35140242]; ARRB2 (IntAct/BioGRID) [PMID 17620599]; ATF3 (BioGRID) [PMID 19647793]; ATG16L1 (BioGRID) [PMID 30196744]; ATG5 (BioGRID) [PMID 33024031]; ATG7 (BioGRID) [PMID 22863883]; ATP1A1 (BioGRID) [PMID 35681168]; ATP6V1C1 (BioGRID) [PMID 22863883]; B3GAT1 (BioGRID) [PMID 33961781]; BCL3 (BioGRID) [PMID 16306601].
STAT1 interacts with BMX (HPRD) [PMID 9373245]; BPIFB3 (IntAct/BioGRID) [PMID 17353931]; BRCA1 (BioGRID/HPRD) [PMID 10792030]; BRD4 (BioGRID) [PMID 32416067]; C3orf18 (BioGRID) [PMID 33961781]; CAMK2D (HPRD) [PMID 11972023]; CAMK2G (HPRD) [PMID 11972023]; CAND1 (BioGRID) [PMID 22863883]; CANX (IntAct) [PMID 26966684]; CAPRIN1 (IntAct) [PMID 26966684]; CASP12 (IntAct/BioGRID) [PMID 35140242]; CASP3 (BioGRID) [PMID 18723680]; CASP7 (BioGRID) [PMID 18723680]; CCDC8 (BioGRID) [PMID 24711643]; CCNF (BioGRID) [PMID 36114006]; CCR1 (HPRD) [PMID 14674010]; CCR5 (HPRD) [PMID 14674010]; CD2AP (BioGRID) [PMID 35831314]; CDC42 (BioGRID) [PMID 31478661]; CDH1 (BioGRID) [PMID 25468996]; CDK9 (BioGRID) [PMID 26209609]; CELA3A (BioGRID) [PMID 33961781]; CFTR (IntAct) [PMID 36012204]; CHCHD3 (IntAct) [PMID 26966684]; CIAO3 (BioGRID) [PMID 35831314].
STAT1 interacts with CIAPIN1 (BioGRID) [PMID 26344197]; CLEC16A (BioGRID) [PMID 36538041]; CNOT10 (BioGRID) [PMID 35831314]; CNOT7 (IntAct) [PMID 23386060]; COL6A1 (BioGRID) [PMID 33391546]; COLEC10 (HPRD) [PMID 16236267]; COPS5 (BioGRID) [PMID 31950832]; CREBBP (BIND/BioGRID/HPRD) [PMID 8986769, 9037008, 15695802, 15894584, 16481475, 19915063 and 2 more]; CSE1L (HPRD) [PMID 11927559]; CSF2RB (HPRD) [PMID 8631962]; CSNK1A1 (BioGRID) [PMID 27684187]; CTNNB1 (BioGRID) [PMID 27684187]; CTNNBL1 (BioGRID) [PMID 21385873]; CTTN (BioGRID) [PMID 22863883]; CUL4A (BioGRID) [PMID 33759138]; CUL4B (BioGRID) [PMID 30945288]; CXCR4 (HPRD) [PMID 10506573]; DBN1 (IntAct/BioGRID) [PMID 35140242]; DCAF13 (BioGRID) [PMID 29499938]; DCTN1 (IntAct/BioGRID) [PMID 20936779]; DDB1 (IntAct/BioGRID) [PMID 21988832]; DDR1 (IntAct) [PMID 22057045]; DDX6 (BioGRID) [PMID 19299420]; DES (IntAct) [PMID 26966684]; DHCR24 (BioGRID) [PMID 33961781].
STAT1 interacts with DNAJA3 (IntAct) [PMID 21106534]; DNAJC6 (BioGRID) [PMID 32123171]; DOCK4 (IntAct/BioGRID) [PMID 28514442, 33961781]; DOT1L (BioGRID) [PMID 22002246]; DTX3L (BioGRID) [PMID 24886089, 26479788]; DUSP2 (BioGRID) [PMID 12270932]; DUSP3 (HPRD) [PMID 11238845]; E2F1 (IntAct/BioGRID) [PMID 20195357]; EEF1AKMT3 (BioGRID) [PMID 33961781]; EGFR (IntAct/BioGRID/HPRD) [PMID 8524316, 10358079, 12070153, 15284024, 23956138, 24658140 and 3 more]; EIF1AD (IntAct/BioGRID/HPRD) [PMID 16189514, 25416956]; EIF2AK2 (BioGRID/HPRD) [PMID 9135145, 11278865]; ELP2 (BioGRID/HPRD) [PMID 10954736]; EP300 (BIND/BioGRID/HPRD) [PMID 8986769, 10464260, 11134049, 11923478, 12403783, 15824515 and 5 more]; ERBB2 (IntAct/BioGRID) [PMID 16273093, 25241761]; ERP44 (IntAct) [PMID 26966684]; ESR1 (IntAct/BioGRID) [PMID 25303530, 31527615]; ESR2 (BioGRID) [PMID 29509190]; ETFB (IntAct) [PMID 26966684]; EZH2 (BioGRID) [PMID 36517590]; FADD (HPRD) [PMID 10848577]; FANCA (IntAct) [PMID 31585087]; FANCC (BioGRID/HPRD) [PMID 10848598, 11520787, 14499622]; FANCE (BioGRID) [PMID 26277624]; FARSB (IntAct) [PMID 26966684].
STAT1 interacts with FBXW7 (BioGRID) [PMID 29346117, 33658012]; FGFR3 (HPRD) [PMID 7657660]; FGFR4 (HPRD) [PMID 7657660]; FKBP4 (BioGRID) [PMID 35831314]; FLT1 (HPRD) [PMID 15703780]; FOS (IntAct/BioGRID/HPRD) [PMID 12788789, 25241761]; FOXA3 (IntAct/BioGRID) [PMID 25609649]; FTH1 (BioGRID) [PMID 19299420]; FYN (HPRD) [PMID 9804857]; G3BP1 (BioGRID) [PMID 26777405]; GATA3 (IntAct) [PMID 25303530]; GFAP (IntAct/BioGRID) [PMID 20936779]; GGH (BioGRID) [PMID 33961781]; GLO1 (IntAct) [PMID 26966684]; GNB2 (BioGRID) [PMID 23326349]; GPR45 (BioGRID) [PMID 33961781]; GRN (IntAct) [PMID 26370502]; GSK3A (BioGRID) [PMID 27684187]; GSPT2 (BioGRID) [PMID 22863883]; GSTK1 (IntAct) [PMID 17353931]; GTF2I (BioGRID/HPRD) [PMID 9584171]; GYPA (BioGRID) [PMID 33961781]; H2BC11 (BioGRID) [PMID 26479788]; H3C13 (BioGRID) [PMID 21689637]; H3C14 (BioGRID) [PMID 21689637].
STAT1 interacts with H3C15 (BioGRID) [PMID 21689637]; HADH (BioGRID) [PMID 21988832]; HDAC1 (BioGRID) [PMID 16481475]; HDAC3 (BioGRID) [PMID 16481475]; HDAC4 (BioGRID) [PMID 21571862]; HDLBP (BioGRID) [PMID 36244648]; HIRIP3 (BioGRID) [PMID 22863883]; HLA-B (BioGRID) [PMID 21988832]; HLA-DRB5 (BioGRID) [PMID 26186194]; HNF4A (BIND) [PMID 14988562]; HSCB (IntAct/BioGRID) [PMID 28380382]; HSD17B4 (IntAct) [PMID 26966684]; HSF1 (BioGRID/HPRD) [PMID 9880553]; HSP90AB1 (IntAct/BioGRID) [PMID 20936779]; HSP90B1 (BioGRID) [PMID 18662321]; HSPA1A (BioGRID) [PMID 32687490]; HSPA1B (BioGRID) [PMID 32687490]; HSPA4L (BioGRID) [PMID 22863883]; HSPA7 (BioGRID) [PMID 32687490]; HSPA8 (BioGRID) [PMID 19299420, 27684187, 32687490]; HUWE1 (BioGRID) [PMID 25147182]; IDE (BioGRID) [PMID 22863883]; IFNA14 (BioGRID) [PMID 33961781]; IFNA5 (BioGRID) [PMID 33961781]; IFNAR1 (IntAct) [PMID 9121453].
STAT1 interacts with IFNAR2 (IntAct/BioGRID/HPRD) [PMID 9121453, 11301323, 29997210, 32123171]; IFNGR1 (IntAct/DIP/BioGRID/HPRD) [PMID 7514165, 8156998, 8662591, 8910398, 10848598, 15780933 and 1 more]; IFNL1 (BioGRID) [PMID 33961781]; IFNL3 (BioGRID) [PMID 33961781]; IGBP1 (BioGRID) [PMID 19553685]; IL13RA2 (BioGRID) [PMID 33961781]; IL27RA (BioGRID/HPRD) [PMID 12734330]; IL2RB (BioGRID/HPRD) [PMID 10602027]; IL2RG (HPRD) [PMID 11418623]; IL6ST (IntAct) [PMID 8662591, 8662795]; INA (IntAct) [PMID 26966684]; IRAK1 (BioGRID) [PMID 12856330]; IRF1 (BioGRID/HPRD) [PMID 10764778, 16512786]; IRF2 (HPRD) [PMID 15778351]; IRF9 (IntAct/BioGRID/HPRD) [PMID 8943351, 17923090, 24065129, 35831314, 888800000680]; ISG15 (BioGRID) [PMID 16009940, 33024031]; ITGAV (BioGRID) [PMID 23640055]; JAK1 (IntAct/BioGRID/HPRD) [PMID 11722592, 14978237, 15284024, 32123171, 32814877, 32953130 and 4 more]; JAK2 (IntAct/BioGRID/HPRD) [PMID 7657660, 14978237, 15284024, 19834108, 20353823, 24255956]; JMJD6 (BioGRID) [PMID 22863883]; JUN (BioGRID/HPRD) [PMID 10490649]; KARS1 (BioGRID) [PMID 22863883]; KDM3A (IntAct/DIP) [PMID 25535969]; KDR (HPRD) [PMID 10961983]; KIR2DL4 (IntAct) [PMID 34158475].
STAT1 interacts with KIT (BIND/IntAct/BioGRID/HPRD) [PMID 9355737, 10358045, 25241761]; KPNA1 (IntAct/BioGRID/HPRD) [PMID 10964507, 12048190, 17596301, 26966684]; KPNA2 (BIND) [PMID 10964507]; KPNA4 (IntAct) [PMID 22810585]; KPNA6 (IntAct/HPRD) [PMID 16298512, 26966684]; LASP1 (IntAct/BioGRID) [PMID 35140242]; LCK (HPRD) [PMID 7657660]; LDHB (IntAct) [PMID 26966684]; LIMA1 (IntAct/BioGRID) [PMID 35140242]; LMO2 (IntAct/BioGRID/HPRD) [PMID 16189514, 25416956]; LRRK2 (IntAct) [PMID 31046837]; LZTR1 (IntAct/BioGRID) [PMID 20211142]; MAGEA3 (BioGRID) [PMID 30588194]; MAP1LC3B (BioGRID) [PMID 33545068, 35831314]; MAP7D1 (BioGRID) [PMID 32123171]; MAP7D3 (BioGRID) [PMID 35831314]; MAPK14 (HPRD) [PMID 11226159]; MAPT (BioGRID) [PMID 35831314]; MAVS (IntAct/BioGRID) [PMID 21903422]; MBD1 (BioGRID) [PMID 19074829]; MCM3 (HPRD) [PMID 9843502]; MCM5 (BioGRID/HPRD) [PMID 9843502, 11248027]; MDK (HPRD) [PMID 9452495]; MFSD4A (BioGRID) [PMID 33961781]; MLST8 (BioGRID) [PMID 19553685].
STAT1 interacts with MSN (IntAct/BioGRID) [PMID 35140242]; MT-ND4L (BioGRID) [PMID 21988832]; MTOR (IntAct/BioGRID) [PMID 12807916, 19553685, 25241761]; MYC (BioGRID) [PMID 29467282]; MYH14 (IntAct/BioGRID) [PMID 35140242]; MYL6B (IntAct/BioGRID) [PMID 35140242]; MYO1B (IntAct/BioGRID) [PMID 35140242]; MYO1C (IntAct/BioGRID) [PMID 35140242]; MYO1D (IntAct/BioGRID) [PMID 35140242]; MYO6 (IntAct/BioGRID) [PMID 35140242]; NAA10 (BioGRID) [PMID 22863883]; NAA15 (BioGRID) [PMID 22863883]; NAA40 (BioGRID) [PMID 33916271]; NDUFS3 (IntAct) [PMID 26966684]; NFKBIA (BioGRID) [PMID 16481475]; NMD3 (BioGRID) [PMID 22939629]; NMI (BIND/IntAct/BioGRID/HPRD) [PMID 9989503]; NOMO1 (BioGRID) [PMID 21988832]; NOMO2 (BioGRID) [PMID 21988832]; NPAS1 (BioGRID) [PMID 33961781]; NPEPL1 (BioGRID) [PMID 35831314]; NR1H2 (BioGRID) [PMID 27485016]; NR1H3 (BioGRID) [PMID 27485016]; NR2C2 (BioGRID) [PMID 30463901]; NSF (BioGRID) [PMID 22939629].
STAT1 interacts with NTRK1 (BioGRID) [PMID 25921289]; NUDCD1 (IntAct) [PMID 29021621]; OTUD4 (IntAct/BioGRID) [PMID 25416956]; OTULIN (BioGRID) [PMID 32123171]; OVOL2 (BioGRID) [PMID 35896951]; PABPC3 (IntAct) [PMID 26966684]; PAK2 (BioGRID) [PMID 26344197]; PARP9 (BioGRID) [PMID 23487038, 26479788]; PAWR (BioGRID) [PMID 22863883]; PDGFRA (IntAct/BioGRID/HPRD) [PMID 9484840, 25241761]; PDGFRB (IntAct/BioGRID/HPRD) [PMID 9484840, 23397142]; PFKL (IntAct) [PMID 26966684]; PGD (IntAct) [PMID 26966684]; PHGDH (BioGRID) [PMID 22939629]; PIAS1 (BIND/IntAct/BioGRID/HPRD) [PMID 9724754, 10805787, 11257227, 12171910, 17371985, 18566411 and 1 more]; PIK3CA (BioGRID) [PMID 11438544]; PKNOX1 (IntAct) [PMID 35914814]; PLAUR (BIND) [PMID 9974409]; PLEC (IntAct) [PMID 26966684]; PLEKHA4 (BioGRID) [PMID 31091453]; PML (BioGRID) [PMID 25733689, 25812002, 34795231]; POR (BioGRID) [PMID 21988832]; PPARA (BioGRID) [PMID 26504087]; PPARD (BioGRID) [PMID 26504087]; PPARG (BioGRID) [PMID 26504087].
STAT1 interacts with PPM1H (BioGRID) [PMID 35831314]; PRKCB (IntAct/BioGRID) [PMID 31980649]; PRKCD (BioGRID/HPRD) [PMID 7543024, 11839738, 12807916, 12817007, 15322115, 19553685]; PRKCE (BioGRID) [PMID 20353823]; PRKD3 (BioGRID) [PMID 32123171]; PRMT1 (BioGRID/HPRD) [PMID 11257227]; PRMT3 (BioGRID) [PMID 11257227]; PRMT9 (BioGRID) [PMID 32123171]; PRNP (BioGRID) [PMID 36543142]; PRPS1 (IntAct) [PMID 31585087]; PSMC3 (BioGRID) [PMID 19853614]; PTBP2 (IntAct) [PMID 26966684]; PTK2 (IntAct/BioGRID/HPRD) [PMID 11278462, 20576130, 25241761]; PTP4A3 (IntAct) [PMID 17353931]; PTPA (BioGRID) [PMID 19553685]; PTPN11 (IntAct/BioGRID/HPRD) [PMID 12270932, 27229929]; PTPN2 (BioGRID/HPRD) [PMID 12138178, 12171910, 19171783]; PYGL (IntAct) [PMID 26966684]; RAC1 (HPRD) [PMID 15494521]; RACK1 (BIND/BioGRID/HPRD) [PMID 11301323, 12960323]; RAF1 (BioGRID) [PMID 36244648]; RARA (IntAct) [PMID 25303530]; RB1 (BioGRID) [PMID 35831314]; RELA (IntAct/BioGRID/HPRD) [PMID 16481475, 25241761]; RIGI (IntAct) [PMID 24360797].
STAT1 interacts with RNF11 (BioGRID) [PMID 19131965]; RNF168 (BioGRID) [PMID 30506884]; RNF220 (BioGRID) [PMID 32814877]; RNF31 (BioGRID) [PMID 32123171]; RNF4 (BioGRID) [PMID 29180619]; RPL23A (IntAct) [PMID 31585087]; RPL24 (IntAct) [PMID 31585087]; RPL36 (IntAct) [PMID 31585087]; RPL39 (IntAct) [PMID 31585087]; RPL7A (IntAct) [PMID 31585087]; RPL8 (IntAct) [PMID 31585087]; RPN2 (BioGRID) [PMID 36168628]; RPP25 (BioGRID) [PMID 35831314]; RPS15 (IntAct) [PMID 31585087]; RPS24 (IntAct) [PMID 31585087]; RPS6KA5 (HPRD) [PMID 14963018]; RPS6KB1 (BioGRID) [PMID 19553685]; RPS8 (IntAct) [PMID 31585087]; RRP1B (IntAct) [PMID 20926688]; RTF1 (BioGRID) [PMID 22863883]; RXRA (IntAct/BioGRID) [PMID 21988832]; SARS1 (BioGRID) [PMID 22863883]; SEPTIN6 (IntAct/BioGRID) [PMID 35140242]; SHANK1 (IntAct/BioGRID) [PMID 20936779]; SHMT1 (BioGRID) [PMID 22863883].
STAT1 interacts with SHMT2 (BioGRID) [PMID 22863883]; SIRPA (BioGRID) [PMID 19299420]; SLITRK5 (BioGRID) [PMID 32123171]; SMAD4 (BIND) [PMID 15761153]; SMARCA2 (BioGRID) [PMID 21079652]; SMARCA4 (BioGRID) [PMID 16195385, 20353823, 21079652]; SMURF1 (BIND/BioGRID) [PMID 15761153, 22474288]; SNCA (BioGRID) [PMID 36634849]; SNX1 (BioGRID) [PMID 22863883]; SNX2 (BioGRID) [PMID 22863883]; SNX27 (BioGRID) [PMID 34315543]; SNX6 (BioGRID) [PMID 22863883]; SOCS5 (BioGRID) [PMID 33391546]; SPACA1 (BioGRID) [PMID 26186194]; SPTAN1 (IntAct/BioGRID) [PMID 20936779, 26966684]; SPTB (IntAct/BioGRID) [PMID 25814554]; SPTBN1 (IntAct/BioGRID) [PMID 20936779]; SQSTM1 (BioGRID) [PMID 33024073]; SRC (BioGRID/HPRD) [PMID 9344858, 10358079, 14978237]; STAT2 (BIND/IntAct/BioGRID/HPRD) [PMID 8605877, 8621447, 9724754, 10446176, 10490982, 12048190 and 10 more]; STAT3 (IntAct/BioGRID/HPRD) [PMID 8662591, 8710878, 9535918, 9794795, 11064148, 11594781 and 11 more]; STAT4 (IntAct/BioGRID) [PMID 21826217, 33961781, 35140242]; STAT5A (IntAct/BioGRID/HPRD) [PMID 10358045, 25241761]; STAT5B (HPRD) [PMID 10358045]; STAU1 (BioGRID) [PMID 30948266].
STAT1 interacts with STK4 (IntAct) [PMID 23386615]; STMN1 (IntAct) [PMID 26966684]; SYK (BIND/HPRD) [PMID 15467722]; TAF6 (BioGRID) [PMID 35831314]; TBCA (IntAct) [PMID 26966684]; TBCD (BioGRID) [PMID 22863883]; TES (BioGRID) [PMID 28378594]; TEX101 (IntAct/BioGRID) [PMID 30097533]; TEX264 (BioGRID) [PMID 26186194]; TGFB1 (BioGRID) [PMID 27684187]; TGFBR1 (BIND) [PMID 15761153]; TGFBR2 (BioGRID) [PMID 28443643]; TIPARP (BioGRID) [PMID 35439318]; TMOD3 (IntAct/BioGRID) [PMID 35140242]; TNFAIP3 (IntAct/BioGRID) [PMID 30561431]; TNFRSF1A (BioGRID/HPRD) [PMID 10848577]; TNFRSF1B (HPRD) [PMID 10848577]; TNFSF13B (IntAct) [PMID 23271704]; TNK2 (BioGRID) [PMID 28739485]; TPM1 (IntAct/BioGRID) [PMID 35140242]; TRADD (BioGRID/HPRD) [PMID 10848577]; TRIM11 (BioGRID) [PMID 29581427]; TRIM21 (BioGRID) [PMID 36353796]; TRIM28 (BioGRID) [PMID 18037959, 18381204]; TRIM67 (BioGRID) [PMID 36215168].
STAT1 interacts with TRMT1 (BioGRID) [PMID 35831314]; TSNAX (BioGRID) [PMID 22863883]; TYK2 (BioGRID/HPRD) [PMID 7657660, 12960323]; U2AF2 (BioGRID) [PMID 26641092]; UBE2F (IntAct) [PMID 17353931]; UBE2I (BioGRID/HPRD) [PMID 12356736, 14517261]; UBE2M (IntAct) [PMID 26966684]; UBXN6 (BioGRID) [PMID 33961781]; UCHL1 (IntAct) [PMID 26966684]; UNK (BioGRID) [PMID 32123171]; UQCRC1 (IntAct) [PMID 26966684]; USP13 (BioGRID) [PMID 23940278]; USP2 (BioGRID) [PMID 27434509]; USP22 (BioGRID) [PMID 33601053]; USP39 (BioGRID) [PMID 33127822]; VCP (BioGRID) [PMID 23383273]; VDR (BioGRID/HPRD) [PMID 11909970]; VPS26A (BioGRID) [PMID 22863883]; VPS29 (BioGRID) [PMID 22863883]; WDR1 (IntAct/BioGRID) [PMID 35140242]; WWP2 (BioGRID) [PMID 31048545]; XPO1 (BioGRID/HPRD) [PMID 9205132, 22833565, 26673895]; YAF2 (BioGRID) [PMID 27684187]; YAP1 (BioGRID) [PMID 22863883, 27684187]; ZC3H11B (BioGRID) [PMID 32123171].
STAT1 interacts with ZDHHC5 (IntAct) [PMID 31402609]; ZNF467 (HPRD) [PMID 12426389]; ZRANB1 (BioGRID) [PMID 35944360].
STAT1 is in a complex with CREBBP (CORUM) [PMID 8986769]; DTX3L (CORUM) [PMID 26479788]; IRF9 (IntAct/CORUM) [PMID 8943351, 12040185, 14681455]; PARP9 (CORUM) [PMID 26479788]; STAT2 (IntAct/CORUM) [PMID 8943351, 12039028, 12040185, 14681455]; STAT3 (IntAct) [PMID 8662591, 12039028, 14681455, 15561601, 24058793]; STAT4 (IntAct) [PMID 12039028, 14681455, 24058793].